congenital myopathy 4A
Rattus norvegicus, Rat Genome Database disease ontology annotations

A congenital myopathy that is characterized by skeletal muscle weakness, particularly in the muscles of the shoulders, upper arms, hips, and thighs.

Identifier: DOID:0080102
Synonyms: CFTD; CMYO4A; congenital fiber-type disproportion; congenital myopathy 4A, autosomal dominant; congenital myopathy with fiber-type disproportion; SEPN1-related disorders
Parent terms: is a autosomal dominant disease; is a physical disorder; is a congenital myopathy
Evidence codes: ISO sequence orthology

Genes annotated directly (8):
- Acta1 (actin, alpha 1, skeletal muscle): ISO from ClinVar PMID:10508519
- Myh7 (myosin heavy chain 7): ISO from ClinVar PMID:10024460; ISO from ClinVar PMID:10563488; ISO from ClinVar PMID:28193612; 5 more
- Myl2 (myosin light chain 2): ISO from ClinVar PMID:25741868
- Ryr1 (ryanodine receptor 1): ISO from ClinVar PMID:10051009; ISO from ClinVar PMID:36833224; ISO from ClinVar PMID:4149045; 3 more
- Scn4a (sodium voltage-gated channel alpha subunit 4): ISO from ClinVar PMID:25741868
- Selenon (selenoprotein N): ISO from ClinVar PMID:11079538; ISO from ClinVar PMID:11528383
- Tpm2 (tropomyosin 2): ISO from ClinVar PMID:25741868
- Tpm3 (tropomyosin 3): ISO from OMIM; ISO from ClinVar PMID:12467750
